Phenotype: neural keel
Species: Danio rerio
Database: ZFIN single-gene phenotypes, by affected structure or process
Description: An intermediate stage (between the neural plate and neural rod) during the early segmentation period in the morphogenesis of the central nervous system primordium; the keel is roughly triangular shaped in cross section.
Identifier: ZFA:0000131
Parent terms: is a anatomical entity; is a portion of tissue
Child terms with annotated genes: presumptive telencephalon (6); presumptive diencephalon (1); posterior neural keel (20); anterior neural keel (20); midbrain hindbrain boundary neural keel (9)
Aspect: zebrafish anatomy

Genes whose perturbation gives this phenotype (16):
- chd7 (chromodomain helicase DNA binding protein 7): (decreased amount) TU + MO8-chd7 ZDB-PUB-160716-5
- dharma (dharma): (hypoplastic) dharma<m168/m168> (AB) ZDB-PUB-970210-6; (morphology) dharma<m168/m168> (AB) ZDB-PUB-990511-18
- gbx1 (gastrulation brain homeobox 1): (wholly anteriorized) WT + MO2-gbx1 ZDB-PUB-090407-14; (wholly anteriorized) WT + MO1-gbx1 ZDB-PUB-090407-14
- gpc4 (glypican 4): (decreased length) gpc4<m119/m119> (AB) ZDB-PUB-970210-6
- has2 (hyaluronan synthase 2): (increased width) WT + MO1-has2 ZDB-PUB-070330-43
- igf2b (insulin like growth factor 2b): (apoptotic) AB + MO3-igf2b ZDB-PUB-090921-16
- map1b (microtubule-associated protein 1B): (increased width) AB + MO2-map1b ZDB-PUB-160120-3; (microtubule cytoskeleton composition) AB + MO2-map1b ZDB-PUB-160120-3; (cell morphology) AB + MO2-map1b ZDB-PUB-160120-3
- pcdh19 (protocadherin 19): (increased width) WT + MO1-pcdh19 ZDB-PUB-090727-4; (increased width) WT + MO2-pcdh19 ZDB-PUB-090727-4
- peli1b (pellino E3 ubiquitin protein ligase 1b): (dorsal region decreased amount) WT + MO1-peli1b ZDB-PUB-190205-11
- s1pr1 (sphingosine-1-phosphate receptor 1): (decreased length) WT + MO1-s1pr1 ZDB-PUB-080826-15
- s1pr2 (sphingosine-1-phosphate receptor 2): (increased length) WT + MO1-s1pr2 ZDB-PUB-080826-15
- scrib (scribble planar cell polarity protein): (neuroepithelial cell disorganized) scrib<rw16/rw16> ZDB-PUB-110103-23; (neuroepithelial cell disorganized) WT + MO1-scrib ZDB-PUB-110103-23
- tcf7l1a (transcription factor 7 like 1a): (spatial pattern) tcf7l1a<m881/m881> ZDB-PUB-190220-2; (increased distribution) tcf7l1a<m881/m881> ZDB-PUB-190220-2
- tdgf1 (teratocarcinoma-derived growth factor 1): (malformed) tdgf1<tz257/tz257> ZDB-PUB-140428-1
- vangl2 (VANGL planar cell polarity protein 2): (increased width) vangl2<tk50f/tk50f> ZDB-PUB-060124-10; (increased thickness) vangl2<tk50f/tk50f> ZDB-PUB-060124-10; (increased width) vangl2<m209/m209> ZDB-PUB-070330-43
- wnt8a (wingless-type MMTV integration site family, member 8a): (wholly anteriorized) WT + MO1-wnt8a ZDB-PUB-090407-14

Further genes annotated to more specific terms (41):
- def6a (DEF6 guanine nucleotide exchange factor a)
- rax (retina and anterior neural fold homeobox)
- alcamb (activated leukocyte cell adhesion molecule b)
- chsy1 (chondroitin sulfate synthase 1)
- ppm1g (protein phosphatase, Mg2+/Mn2+ dependent, 1G)
- igf2a (insulin like growth factor 2a)
- foxl2a (forkhead box L2a)
- racgap1 (Rac GTPase activating protein 1)
- gdf3 (growth differentiation factor 3)
- fzd5 (frizzled class receptor 5)
- ctsba (cathepsin Ba)
- aurka (aurora kinase A)
- nolc1 (nucleolar and coiled-body phosphoprotein 1)
- vrtn (vertebrae development associated)
- spry4 (sprouty homolog 4 (Drosophila))
- bptf (bromodomain PHD finger transcription factor)
- marchf5 (membrane-associated ring finger (C3HC4) 5)
- rgma (repulsive guidance molecule BMP co-receptor a)
- znf703 (zinc finger protein 703)
- neo1a (neogenin 1a)
- gdf6a (growth differentiation factor 6a)
- sinup (siaz-interacting nuclear protein)
- tnfsf18 (TNF superfamily member 18)
- tpbg1b (trophoblast glycoprotein 1b)
- hoxb1a (homeobox B1a)
- setdb2 (SET domain bifurcated histone lysine methyltransferase 2)
- arnt2 (aryl hydrocarbon receptor nuclear translocator 2)
- rps19 (ribosomal protein S19)
- egr2b (early growth response 2b)
- mib1 (MIB E3 ubiquitin protein ligase 1)
- hnf1ba (HNF1 homeobox Ba)
- axin1 (axin 1)
- hoxb1b (homeobox B1b)
- zdhhc16a (zDHHC palmitoyltransferase 16a)
- wnt11f2 (wnt 11, family member 2)
- cdh2 (cadherin 2, type 1, N-cadherin (neuronal))
- prr7 (proline rich 7 (synaptic))
- pax2a (paired box 2a)
- nanog (nanog homeobox)
- LOC101883808 (kelch domain-containing protein 1)
- hsbp1b (heat shock factor binding protein 1b)
